Organism: Mus musculus
Source: Gene Ontology annotations
Aspect: cellular component
Evidence codes: IBA biological aspect of ancestor; IEA electronic annotation; ISO sequence orthology

Genes annotated directly (2):
- Atg14 (autophagy related 14): is active in, IBA | located in, IEA; ISO
- Zfyve1 (zinc finger, FYVE domain containing 1): located in, IEA; ISO

GO term: extrinsic component of omegasome membrane
The component of the omegasome membrane consisting of gene products and protein complexes that are loosely bound to one of its surfaces, but not integrated into the hydrophobic region.
Identifier: GO:0097629
Synonyms: extrinsic to omegasome membrane
Parent terms: is a extrinsic component of organelle membrane; part of omegasome membrane
